Regulon: AT4G37180 binding targets (part 1 of 2)
Species: Arabidopsis thaliana
Database: Plant Cistrome DAP-seq (O'Malley et al. 2016)
Family: G2like
Product: Homeodomain-like superfamily protein
GEO sample: GSM1925300
Assay: DAP-seq on native, methylated leaf genomic DNA
Peaks: 13964
Target rule: peak summit from 1,000 bp upstream to 200 bp downstream of the gene start

Genes with a peak near their start (3811):
AT1G32375, AT5G40700, AT3G61180, ENODL5, AT1G52140, AT4G32265, GSTU1, AT2G15340, AT4G22850, AT1G23590, AT1G45207, AT5G38270, AT2G34740, AT5G43410, AT2G36720, MYB9, CLL2, G3Pp2, AT1G61240, AT1G08790, AT1G80280, RING1A, PSRP6, RAD54, AT1G57690,
AT5G22780, NOP10, AT4G36460, WIH1, NHX4, AT1G73380, AT5G50760, AT3G49100, AT4G15715, RIN4, AT1G22600, PHS1, AT2G26860, AT2G07215, SRF6, TPP, PFT1, AT1G75360, AT5G62730, AT2G36261, AT5G44065, AGO4, AT1G55928, AT4G00315, AT2G45610,
AT3G19970, GRP4, SAB, DRD1, GolS10, AT4G26910, SHL1, HAK5, AT4G03965, AT5G27650, AT3G19030, AT1G23600, EMB2762, SDG40, AT4G29890, AT2G20080, AT5G10190, CHUP1, AT4G01210, AT3G44510, AT1G19460, AT5G47380, AT5G02760, AT2G22750, NAC004,
SmD3, PIN1AT, AT2G32295, SHM3, PHO2, HCF244, AT1G63280, AT1G52450, PFK5, AT4G10010, AT5G49500, AT5G04980, AT3G20280, FH, PSK2, AT1G20940, KUP9, AT4G33140, MIOX5, MIR172d, AT5G59250, AT4G18220, AT1G16830, AT4G17390, PGSIP2,
AT2G40081, AT2G25510, AT3G27600, AT1G80555, AT3G19035, AT5G01542, ARAB-1, AT2G21110, PDF2, AT5G26730, AT5G53140, EDF3, AIP3, CHX3, AT4G21895, AT1G48090, NIP3;1, UVI4, AT4G32785, AT3G01311, RHS19, TRM23, AT5G44286, UMAMIT19, AT4G17960,
AT1G18820, AT2G17650, AT1G30290, AT3G30320, AT5G03030, AT2G17150, EXO70G1, AT5G54010, CYP94B1, AT3G11800, AT3G10912, MT3, HAP8, AT2G07290, AT2G15360, AT4G17718, AT5G64400, TOP3A, KPHMT1, TRH1, KU70, AT4G13885, AT1G75210, LOG8, GATL3,
AT1G66310, AT4G39986, RSW10, AT5G46810, TOC34, AT5G44690, NAC023, AT5G16870, AT3G24230, AT1G20135, AT1G66235, AT1G73400, TMT2, AT1G56630, TBL3, AT2G47010, AT3G45580, APP1, ACR8, NEDD1, AT5G25850, SHA, AT3G17410, AT4G35880, NDA2,
AT4G30020, AT3G51930, AT1G66900, LSU2, AT2G17660, AT5G36230, PGR5-LIKE A, AT1G04850, AT2G37880, AT5G25050, AT5G65615, AT4G30940, CHX23, AT3G53630, AT3G13433, CIPK13, AT5G60548, ATL2, AT5G03060, MGDC, AT4G39810, AT4G20350, AT2G16050, AT3G15770, AAP1,
DGK4, GALK, AT3G03240, UTR1, IMPA-2, AT5G47980, SIRANBP, AT2G25305, AT2G38010, AT4G26960, AT1G53460, ATSERAT3;1, SCRL23, ARD4, AT1G55615, AT2G33970, AT5G06890, BBC1, AT4G32700, NDA1, AT4G08874, AT5G16410, AT3G01316, HMT2, PHS2,
AT3G58720, YUC5, STP14, SPD1, TBL2, CDR1, AT5G15948, AT1G72340, RP2, TBL35, AT1G23110, AT2G34123, AT1G17500, DHS1, AT1G69520, AT5G23930, AT4G00670, AT1G64620, AT5G57310, AT4G23580, AT5G22390, AT4G16360, MIR169e, HR2, AT1G27695,
AT2G34380, ECA4, AT5G40860, CF9, AT3G01572, TRIP-1, FBS3, AT1G36510, CYP721A1, AT4G00525, AT1G29880, SIGE, FLP1, AT4G34310, AT4G03570, AT4G04972, AT5G54480, RRC1, RTFL4, AT5G47490, AT1G29350, AT3G22040, GLIP2, AT1G67870, AT1G34480,
AT1G19376, CER7, PIA1, LHT1, ASHH4, AT5G59480, AT3G58220, SAG12, AT5G41675, AT1G08900, AT5G64190, DGD2, AT2G43255, NAS3, AT5G45020, AT3G13845, AT3G45210, AT2G37240, AT5G38344, AT1G28590, MIR157a, AT3G25545, AT3G10930, KOM, AT4G36640,
RHA1B, MYB119, AT4G03450, AT4G33905, AT3G16712, AT3G50845, LNG1, APK2B, TIC, AT2G45220, AT1G32630, LIS, ARA4, AT4G23590, SNRK2.3, AT2G38820, AT4G18520, AGL66, AT1G45170, AT2G20784, AT1G80690, AT2G39610, NF-YB11, AT3G11310, AT4G33560,
AT4G16355, CP33, AT4G18870, VLN2, AT5G40520, AT1G01240, AT1G61670, AT5G09620, AGL65, AT3G50505, PTR1, AT2G39500, AT4G13580, AT3G14280, ALDH10A9, AT5G57200, TROL, SMT1, AT1G51770, PAP19, RWA4, RID2, CEG, SCRL22, PEN3,
AT2G34300, CYP705A23, AT5G61260, PIL5, RS41, AT2G45720, SMZ, AT1G32950, CXE5, SPX4, AT1G51340, AT1G28570, AT4G14390, AT5G12470, AT4G33985, ATL8, AT3G52680, GID1A, TRM31, AT2G01100, AT1G21060, ZPR3, AT1G15240, ARFB1B, AT1G77400,
AT3G31051, KCS11, LCR37, DIC3, AT1G72020, AT2G35470, AT5G60090, EMB2757, AT1G33010, AT1G77620, AT1G72810, WRKY64, LEA18, LRX2, PME31, AT4G19050, AT4G32920, AT5G40910, AT1G19060, MYB0, AT4G22050, AT1G58025, HTA8, AT1G11490, AT4G30240,
AT1G12660, AT3G23350, U2.2, AT1G36070, AT3G27140, AT4G26820, OPR2, AT1G80700, AT4G31130, AT3G30841, AT1G03400, PS1, AT4G33666, AT5G56440, TDX, ABCC1, AT3G22030, AT4G03811, MYB41, G3Pp5, AT3G44690, TIP1;3, AT5G60805, GLE1, AT3G44330,
TIF3B1, AT5G22890, AMT1;5, AT3G57570, AT3G22250, AT3G18282, ATG18C, AT3G43623, AAT, AT3G61290, SCAR2, AT5G57580, RNS1, UREG, AT1G49220, AT4G16695, AT1G20250, AT5G55980, AT5G39410, AGD4, RPA32B, CDT1B, AT5G11250, AT4G28430, OASC,
AT2G27770, CDC48B, MAPKKK14, EMB1586, HPY2, WAK4, AT4G02200, AT1G73440, AT5G53880, MCT1, AT1G21670, BPM5, AT4G01880, AT1G10580, HMG, OPT9, AT2G17695, HSBP, AT1G55546, AT5G43175, AT5G41120, AT1G01073, AT2G19572, AT2G29430, DUO1,
AT3G21600, TBL13, NAC062, AT5G35740, MCM3, AT5G49525, AT2G31271, SPS1F, AT1G26140, EIF3C, AT5G52552, AT3G45180, TPPH, AT3G20530, AT5G41320, CYCB2;3, MES16, AT3G09975, AT3G17120, AT3G19780, AT1G07885, AT3G45790, AT2G38160, CYP82F1, AT5G11416,
TBL42, AT1G22100, AT1G29120, AT1G10650, MBD3, MIR399a, AT5G02990, HAM1, MIR865, AT3G58920, AT3G20920, AT5G11750, TBL18, AT3G49960, ENOC, UGT84A2, AT3G43110, AT1G04230, PHB5, KCS8, AT3G21400, AT3G53402, EMB2296, TAF7, AT5G07960,
AT1G80120, AT5G16610, AT1G07750, MIR156a, AT4G08028, AT5G05880, AT1G59725, AT5G05830, bZIP75, AT4G30790, AT3G17998, ABF3, BFT, AT1G63230, PFA-DSP1, AT3G58430, AT2G20562, AT3G14260, SAR1, AT3G27550, AT1G56400, AT2G35382, AT1G26580, CYP705A9, AT5G51610,
AT3G46920, AT3G26720, LST8-2, LYM3, NRAMP2, ARO3, AT2G32050, PRA1.H, AT4G37220, AT3G25715, AT4G03380, AT5G46650, c-NAD-MDH3, AT4G16660, AT4G29400, HHP4, AT1G08005, AT1G18810, AT3G53810, SK41, UXS5, AT3G26430, bZIP5, AT1G30710, AT3G17152,
AT1G60720, AT1G64530, AT1G79130, ACHT3, AT5G05790, LACS6, AT1G18420, AT1G15760, AT1G22610, AT2G40640, AT1G22470, AT3G46070, CCS52A2, GSTZ2, AT2G04220, AT1G67530, AT4G15840, AT4G25830, AT3G22142, AT1G30550, NAGS2, APC2, AT5G53360, AT3G63320, AT5G60964,
TGA1, AT3G26490, PLE, AT2G42390, AT59, AT2G47530, AT3G22421, AT5G46140, CRK10, SDH4, AT2G09795, AT4G19160, AT5G53540, JMJ18, NF-YB3, TOZ, AT2G44000, AT3G53400, ATU2AF65A, SCO2, AT1G54020, AT3G09020, AT4G34950, AT4G33720, FLA20,
AT1G27270, TCP12, AT1G61790, AT5G10680, AT5G24830, AT5G53220, AT1G44608, AT3G20365, AT5G47970, AT4G03565, AT2G46060, AT3G09980, AT1G08710, AT5G27440, bHLH121, NMNAT, RTFL20, AT3G58230, AT1G05291, AT3G27860, AT4G25885, AT4G00590, PAP11, AT2G41380, AT2G41640,
cwINV4, PHT1;5, NHX8, AT3G51980, AT5G18190, BT3, AT1G30070, PRMT1A, PUP9, GBF3, AT1G70030, AT1G69290, IQD6, PP2C74, AT3G22968, AT3G53440, AT5G55800, AT1G70350, NRS/ER, AT4G16745, HAG2, AT4G38340, THH1, AT1G60680, AT4G03120,
AT3G13898, AT1G73460, TMT3, AT5G11020, GPAT9, AT1G54880, KNAT3, CASP1, AT1G23690, HKT1, AT2G46120, AT5G53150, AT3G07790, SHA1, AT4G28260, PRORP1, AT1G55950, NF-YA5, SUVH3, AT1G15757, AT4G06688, AT1G77138, AT5G66970, AT2G34190, CPK14,
scpl37, SNAP29, MS2, AT2G34810, FMO GS-OX5, AT3G07250, JR1, AT4G31110, AT5G55510, ANNAT8, AT4G14290, AT3G59415, AT5G21090, AT1G74330, CPK31, LBD28, AT4G31680, AT2G37840, AT2G24834, AT3G13600, AT2G26380, AT5G38390, GATA19, AT4G15740, AT3G29075,
AT1G17150, AT1G75140, AT5G67510, YSL2, AT4G30650, AT3G44070, AT1G28780, AT5G02615, AT1G08165, THE1, MUB2, AT1G13920, RRP4, LBD5, AT1G80290, CLC-F, AT3G28956, AT4G26980, MED31, AT5G49380, NRP1, AT3G49060, ROC5, GSTF5, AGL15,
AT5G51260, AT3G22470, AT5G39390, HTA10, AT1G58037, AT4G35750, AT4G35710, AT3G14320, PP2C5, MRLK, BCAT-2, AT5G49015, MIR781a, CYP86B1, AT2G24140, MIR398a, AT5G42120, AT3G29130, RSH3, AT3G23600, AT1G13720, AT5G50012, AtATG18a, NUDT17, AT3G18870,
ELF4, AT5G54910, VPS20.1, BXL2, AT5G09310, AT2G37000, AT4G08310, AT3G03456, AT3G26880, AT1G03935, AT1G36095, AT2G40120, AT3G50373, AT3G16200, PPC1, VEL3, AT4G18810, DUF5, AT3G03070, AT2G03180, AGO9, RNS2, ILL6, EXPA8, AT1G17147,
AT5G51570, AT3G12180, AT1G64020, AT1G08410, AT3G06840, AT2G05540, AT3G09035, AT4G13780, AT1G20225, AT5G14600, AGL103, AT1G19290, DMS3, MLO9, TUB7, PP2-B1, AT4G29310, AT4G13370, PUT4, CCX4, PAP28, AT5G13950, RBP47C, AT1G64590, ACLA-3,
UNE11, CRF4, SHI, AT3G14870, GLDP1, AT2G30000, RAD23A, TPS2, RPS18C, ARR4, AT5G24460, AT3G55520, NPY4, AT4G13030, AT5G35604, SCL33, CPK21, ABC4, AT1G52530, AT5G56790, COR314-TM2, AT5G02970, AT1G69790, AT5G13130, UKL2,
AT2G23530, AT1G04030, AT1G52800, AT5G36190, AT5G59050, AT3G02320, ARA12, AT2G27630, AT4G28703, AT4G15890, GPP1, AT1G50659, AT3G53960, AT4G28440, AT4G32790, AT1G60630, AT1G68680, LCR49, TT16, AT3G22970, AT3G43250, GUS2, AT2G27260, SKP2A, AT2G19350,
AT2G27160, AT3G58590, AT1G67455, AT4G13230, PEPC1, PHT4;2, AT3G49520, PRA1.A2, AT1G44830, AFP1, AT1G60095, AT2G16595, AT2G28140, AT5G53310, WRKY45, AT3G59845, AT3G17230, AT5G27290, AT2G34140, UBP10, AT5G63085, AT5G08391, ZAT7, AT3G54930, AT3G06620,
AT4G12700, AT5G25000, AT1G76110, AT1G01540, AT5G28740, AT5G07740, APK4, RLK902, AT2G31945, AT5G23590, AT3G48275, AT1G68300, AT3G26612, AT5G26290, AT3G14170, IAA19, AT2G28105, AT4G39925, NTMC2T6.1, AT5G37410, Tic20-I, AT4G12600, SEN2, AT4G12230, AT1G07070,
UBP22, PAT2, OPT1, AT5G39471, LPA66, AT2G25500, AT5G53045, AT4G16650, NRT1.6, AT1G75620, AT2G46050, AT5G66330, TRO, AT4G01575, CCD8, ACS10, EXLB1, AT5G65660, AT3G45851, AT4G24430, AT3G15640, AT5G03445, HS1, APRL7, AT1G74250,
AT3G62940, SPX2, AT1G69710, AT1G66780, AT4G22290, HEB2, GLTP3, AT1G10020, AT4G37225, AT4G33660, SYNC1, AT1G72890, AT5G23903, AT3G42150, GATL5, AT5G13720, AT1G17790, AT1G22630, AT1G16445, AT3G20362, AT2G36180, AT1G68040, AT4G03505, TAF4B, RTM1,
AT1G06149, CRF3, RLK, AT1G80880, AT1G50110, AT2G28770, UGT76E12, AT3G04760, AT5G20160, HTA12, AT4G29390, AT5G38396, RBCS3B, AT5G45650, AT5G58950, CYP705A3, AT3G05500, AT3G32940, AT2G22100, AT1G64500, AT5G51010, SAUR23, AT3G49020, AT4G17670, AT2G46494,
AT5G26610, CRR7, SBPASE, AT5G15940, GBF6, NRPB10, AT3G59210, AT4G15690, AT5G51800, ZW18, AT5G01700, AT4G01023, AT1G60750, MT2B, AT4G33070, AT3G01960, AT4G18372, AT3G23390, CLE2, TTN10, AT2G32140, MYB3R2, AT4G39680, MIR158a, AT3G50860,
AT1G73630, IMS1, AT1G79100, AT2G29820, CYP71B4, BAM1, AT3G27270, AT1G12470, CAS1, PP2CG1, NRT2.2, AT5G18320, AT5G14500, CPN60B, ASN3, AO4, AT3G59160, AT4G16230, AT1G55200, ATG3, AT3G06090, XTH14, AT4G16000, AT3G28710, AT5G66290,
AT3G62930, AT4G19570, SUB1, AT3G46600, LOG9, EMB1444, EME1B, AT4G00872, AT1G53610, ENP, AGP20, AT5G23640, NAKR2, AT1G49015, RABA1b, AT3G15578, AT1G13880, AT4G11030, AT2G35859, AT1G49475, AT4G20310, AT2G07120, AT2G15740, AT2G41905, AT1G78020,
AT1G29520, U2AF35B, AT5G64395, GRIK2, RR16, AT5G01320, AT5G49210, SLD2, AT3G58130, SPX1, AT4G34550, PIL2, MET1, AT1G14930, CYCA1;1, GLIP6, AT3G29152, TMO6, AT1G72110, AT1G53110, AT2G28150, AT1G61860, AT3G18779, CBL1, RKD5,
SCAMP3, MGT1, KUP3, AT1G74510, MYR2, VDAC2, AT4G22592, AT1G57565, AT5G53830, GER1, AT2G46170, AT5G64680, AT3G49307, AT5G65015, PLDALPHA2, AT5G25930, AT4G05270, FAP2, AT5G35195, AT1G28240, AT1G17780, AT4G18380, AT4G10815, AT2G43730, CYP96A8,
J8, CSD3, AT5G12010, NFD4, AT3G62380, FAAH, GDU7, ARI10, AT3G24820, AT1G34630, AT1G63100, P58IPK, AT5G01140, AGP22, AT2G43850, AT2G23840, AT3G57157, AT2G17170, AT1G67470, ACI1, AT5G51110, AT1G54240, AT1G20460, AT5G05330, GDPD3,
AT1G13910, AT2G36695, AT2G22795, RAB8, AT4G30780, AT2G21780, AT3G04485, LIN2, AT2G37510, AT3G27555, AT5G45230, AT3G09032, ERF1-2, AT3G27473, AT4G12065, AT2G25770, TIN1, IMS2, FUR1, MYB51, AT1G26400, RLP42, AT4G18375, PMEI5, AT3G22580,
BGLU11, RPT2b, AT2G30850, AT1G27480, AT5G07842, AT5G06260, TBL23, AT1G51805, AT4G01328, AT3G02650, AT2G01050, FLA18, ChiC, AT3G45850, SYTA, FAD3, FAD7, UBP19, SAC52, MYBL2, AT5G38710, SYP61, AT2G46200, AGP2, AT5G48690,
ADC2, AT5G20885, AT2G31010, CYP79F1, TTL, AT2G30300, AT5G64030, AT1G56350, AT4G15640, AT1G77220, ROPGEF7, AT2G24390, AT4G14305, AT3G29740, AT1G08580, MIR846, SOB5, DEAR2, AT3G61389, AT1G02870, CRR22, AT3G20490, AT3G29034, SUS6, ENODL9,
AT1G74370, AT3G13224, AT5G41670, AT2G22030, VIM5, AT1G23120, TPR8, AT4G20290, AT2G05752, AT3G15200, AT3G03770, CRL, AT2G23834, DWA1, AT2G24696, AT2G31005, AT4G20700, AT2G25910, AT5G61990, AT1G60070, AT5G15805, EDR2, AT5G47210, AT2G33960, CLPB3,
AT1G28060, TRM14, AT3G44810, AT4G31060, AT4G32080, AT5G56920, MTM2, AT3G15350, ZAT, AT3G24068, UBC5, AT2G20400, PEN1, AT5G66600, BGLU6, BZIP28, AT5G64735, AT4G37608, AT2G40230, AT1G63295, AT5G47050, bZIP44, UMAMIT17, HCF153, SQS1,
AT2G37470, AT4G38840, AT5G47860, PS2, RSL2, AT3G10200, AT1G23460, AT1G77910, BSK8, AT3G57970, CCA1, ANAC026, AT5G40847, AT5G60250, AT3G47120, AT5G64670, GYRA, AT1G48390, AT3G10986, MLS, AT2G44630, BG5, AT3G04855, AT5G28420, AT1G61990,
MIR169f, AT5G21910, AT5G64160, AT3G10910, CYCT1;4, AT5G24050, AT4G37560, LHCA4, Phox3, AT3G18210, AT1G66300, AT5G25500, AT3G02315, AT3G16190, AT2G02050, OSB3, AT4G02725, ALN, SEP4, AT1G52110, DHS, AT3G52565, CMPG2, MIR827, AT1G55660,
AT1G10652, AT1G10120, AT5G09450, AT2G01275, AT2G32788, AT2G44798, AAH, PTEN1, LRL3, LGT5, PUM14, SGR2, AT5G16070, AT3G60480, AT5G41614, FTSH12, AT3G12100, AT1G08040, AT2G38330, AT4G36580, HSI2, TET14, HDA08, AT2G19340, FBA8,
MYB82, PPD1, AT5G44350, ATG8B, AT5G62570, AT5G38570, AT5G59270, AT5G42060, AT3G01705, AT5G54090, AT5G11850, AT1G24230, SRG3, MES7, AT4G10880, CKI1, AT4G36700, AT1G13750, TRFL3, AT1G24440, TUB8, PNC2, AT2G33260, AT1G15120, AT2G06541,
AT3G61480, AT1G09170, AT1G13448, EMB2107, AT5G46871, RLK1, AT3G12590, AT5G51780, AT5G26250, AT1G22010, AT2G11891, AT3G14710, AXR3, AT3G17460, EMB2799, AT2G22590, AT5G35970, PPD5, AT3G26630, AT5G15802, ALG10, GAUT12, ATCSLB05, AT4G15053, AT2G22460,
AT5G52882, DSS1(V), CLPR1, AT3G57400, AT4G16030, AT2G25370, AT2G28580, AT1G12490, AT4G19112, AT5G46060, ATCRT1, AT2G17710, AT4G14300, AT3G54625, ACR4, UGT72E2, AT5G23850, AT5G16450, MIR395f, AT1G06645, NUDT8, AT3G59180, AT5G17740, AT5G26622, CEN2,
AT1G30800, AT3G01580, TED4, GSK1, AT5G64690, AT1G67170, CAT3, AT1G32810, AT3G21470, AT1G49700, AT5G52550, INT3, MIR835, AT3G01010, INH3, AT4G14920, AT4G26010, AT3G54440, WRKY12, AT1G19070, ZFN3, SCRL4, BAT1, AT1G29210, AT3G09585,
AT4G22760, AT4G18080, AT2G18910, AT1G31990, EMP1, AT3G46666, AT4G17350, LCR75, CYCD6;1, AT3G61810, AT1G62310, AT1G23610, RABG3A, AT5G57720, ARL2, AT2G11271, AT5G61570, AT4G03260, AT3G23940, AT5G47710, WRKY22, AT5G45310, AT4G15650, AT1G35320, AT4G37432,
AT2G27505, AT3G07720, OXS3, AT1G77570, JAG, AT3G27230, AT1G71410, AT5G38760, AT5G37420, GDH3, AT3G03570, AT2G28620, WRKY46, AT4G14240, AT1G06830, AT2G06020, HEMA1, AT5G48420, CIPK20, AT5G40270, AT4G10740, AT4G12070, QQT1, AT1G20640, LIF2,
TRM34, AT4G27090, AT2G07362, AT2G44130, AT2G37730, AT4G26950, AT5G61540, AT1G70360, AT5G41430, AT3G10195, AT4G25920, AT1G12938, REM1, ARF4, A/N-InvB, AT1G26771, AT1G21380, AT5G59600, ALPHA-SNAP1, AT5G55840, AT3G20240, AT4G15680, AT2G24600, AT2G30380, AT3G24000,
AT3G02460, EMB2730, AT2G41710, CKX5, IPP2, AT1G03365, LOX5, AT1G21835, VAG2, AT3G45242, AT4G17720, AT1G12960, AT1G72900, AT4G08520, GLR3.4, AT5G07710, HYR1, AT1G76290, AT4G35270, AT5G21940, ATMRK1, AT3G07090, AT5G37667, AT1G33020, CBL2,
AT1G07040, AT3G59170, AT3G13370, AT1G78995, GIL1, CBL6, AT4G36270, AAE17, AT2G15110, HMA2, AT5G40590, AT3G10415, AT2G01800, AT2G33160, AT1G20240, AT5G65685, AT5G44050, AT2G43140, AT1G32740, TNO1, AT3G53310, RL5, AT3G28430, STH, XYLT,
MEE39, SUFE2, BRL3, AT4G12500, UGLYAH, AT1G79720, HPL1, AT2G22110, AT3G27900, AT5G63690, AT3G24929, XTH28, AT3G20980, KIWI, AT2G17110, AT3G19800, AT5G61100, AT2G39640, AT3G45093, WRKY53, AT3G42390, AT1G71060, AT3G59510, WRKY43, RABB1a,
ALA3, MYB88, ECT4, AGD11, AT2G37700, AT3G05540, AT5G59610, AT1G60340, AT4G26670, AT3G21620, RLP45, AT4G35030, AT1G25460, PMAT1, AT3G45540, AT5G64180, MEF20, AT1G45236, AT4G19110, HD2B, AT1G16825, AT4G31440, CYP86A2, AT4G18815, AT1G74453,
AT4G33490, AT3G50210, CHL-CPN10, GC4, ELF4-L4, AT3G10440, AT1G18773, AT5G54375, AT4G03600, AT3G25030, HSFA1E, CYP71A19, AT2G40270, AT3G52030, SEP2, APX1, AT3G24530, GSTF9, TBL45, LCR30, AT1G23037, AT1G13755, AT1G72350, AT1G01760, AT2G19270,
AT2G25590, AT1G77160, ATS2, AT5G61445, GSR2, AGP7, GLA1, AT1G54320, AT5G59055, AT5G06350, AT3G60470, AT5G57710, AT3G44261, LNO1, LGT8, AGL83, AT2G07360, AT1G54575, AT4G33910, MYB20, CYP84A4, AT5G44040, AT2G24370, AT5G04045, AT2G46490,
AT1G52325, AT1G08400, LEC1, AT2G16016, pBRP2, AT5G64910, AT4G25410, AT1G09680, ARF16, AT5G48440, AT5G23900, AT5G37960, AT5G13090, PYL7, TAAC, RPL3P, AT3G60490, UMAMIT38, AT1G03670, AT2G46550, AT4G29790, SPR1, AT3G56160, AT2G37420, VRN2,
ENODL10, GGH2, AMT2, AT2G37900, AT5G49200, AT3G27090, AT3G50020, AT5G63190, AT3G10116, AT2G29800, AT3G52870, AT5G65760, AT1G67350, PGIP2, AT1G80130, AT5G01440, AT2G42920, AGL28, XIG, AT5G55830, AT3G16760, TTA2, U2B'', AT1G22440, HDR,
AT1G62680, AT4G38290, PK1, EXPA14, TCP-1, AT4G37250, PATL1, SIP1, AT5G24316, GRF11, AT1G09245, AT4G11355, AT1G26650, AT2G03630, APT5, AT3G60410, AT1G48580, AT1G50410, AT4G35870, RALFL18, AT4G00238, AT3G49510, AT1G51055, MAP1C, AT1G78400,
AT5G09443, AT3G09480, AT3G28880, PR5K, bHLH38, AT1G57670, AT3G15420, AT3G19910, ARR15, MSS3, AT3G09595, CYP89A3, AT5G44283, LCB2, AT3G01313, MAKR5, AT5G53048, NIH, RLP3, AT1G23350, RAB11c, AT3G61800, AT5G27530, VPS15, GLN1;4,
AT1G25550, AT4G09190, TPS12, AT3G47200, AT1G18980, FTRA2, FMN/FHY, AT5G02021, EIF4B2, VPS28-1, AT1G28770, AT5G07850, AT3G12410, HB-7, AT2G20453, AT1G66110, AT2G05420, AT2G24530, AT1G56080, AT2G17140, AT2G17850, CB5-E, AT5G60350, APG7, AT5G18730,
SPX3, IQD26, AT4G10613, AT4G11810, RAV2, AT1G23410, AT1G48950, AT1G31950, AT1G77855, AT5G41680, AT3G14670, ZKT, JAZ8, PPC2, AT5G58880, CP1, ABCC10, AT4G15953, AT1G23960, AT5G61310, AT2G40240, AT3G07260, BCAT7, AT4G17620, AT2G22930,
GH9B9, HBP5, AT5G50940, AT5G54095, LOG2, DSS1(I), AT1G17860, AT2G36145, AT4G00070, AT1G54920, AT5G28150, AT4G34090, AT2G36510, MLO2, AT2G29970, FAC19, TGG2, AT3G25210, AT4G14490, AT5G25300, AT1G73600, AHP3, AT4G02220, AT1G30470, AT5G15950,
AT1G70990, PUT2, AT2G33420, SCRL6, AT1G75200, AT5G23840, TTN5, AT4G03250, SMU1, AT5G58595, AT5G04386, HEXO2, CML30, SAUR27, HOL1, MEF8, AT1G03020, TT1, SAL2, AT3G22350, AT1G45248, AT1G65230, AT5G61390, NLP7, AT3G13670,
AT1G05040, ERD5, ty2, MGT2, AT5G57210, PFA-DSP3, GRIK1, AT2G41330, AT5G42370, HIR2, AT3G42148, AT1G72645, NAS1, AT4G09940, ACR10, SIR, PDF1A, GDU6, EB1C, ABCC2, AT4G15990, MIR156h, AT5G54820, Fes1A, AT3G03620,
AT3G51220, AT1G09660, AT3G49080, AT2G29830, AT3G15040, AT3G58520, AT3G25480, AT4G19460, SAUR68, HTA7, BETAG4, AT4G30370, NRPB8A, AT1G55690, ETR2, AT4G05340, AT3G28490, AT4G38980, DCP5-L, AT4G39880, AT4G13505, AT1G52790, MIR156g, MAP70-4, AT4G34330
